Organism: Mus musculus
Source: CellMarker 2.0
Tissue: Fetal liver
Condition: normal

Marker genes (2):
- Ccr2 (C-C motif chemokine receptor 2): experiment (PMID 32690901)
- H2-Aa (histocompatibility 2, class II antigen A, alpha): experiment (PMID 32690901)

Cell type: Dendritic cell, Fetal liver
Cell Ontology: CL:0000451
Papers: Comparative analysis of cell lineage differentiation during hepatogenesis in humans and mice at the single-cell transcriptome level. Cell research 2020 (PMID 32690901)
